GO term: somatotropin secreting cell development
Species: Rattus norvegicus
Database: Gene Ontology annotations
Description: The process whose specific outcome is the progression of a somatotropin secreting cell over time, from its formation to the mature structure. A somatotropin secreting cell is an acidophilic cell of the anterior pituitary that produces growth hormone, somatotropin.
Identifier: GO:0060133
Synonyms: growth hormone secreting cell development; somatotrophin secreting cell development; somatotropic cell development
Parent terms: is a cell development; part of somatotropin secreting cell differentiation
Aspect: biological process
Evidence codes: ISO sequence orthology

Genes annotated directly (2):
- Pou1f1 (POU class 1 homeobox 1): acts upstream of or within, ISO
- Ghrhr (growth hormone releasing hormone receptor): acts upstream of or within, ISO
